spontaneous ocular nystagmus
Homo sapiens, Harmonizome dataset DISEASES Text-mining Gene-Disease Association Evidence Scores

Set type: disease
Association: gene-disease associations from automated text-mining of biomedical literature
Measurement: association by text-mining

Genes (9):
- FRMD7 (FERM domain containing 7)
- CSPG5 (chondroitin sulfate proteoglycan 5)
- MED12 (mediator complex subunit 12)
- FUT2 (fucosyltransferase 2 (H blood group))
- CALB1 (calbindin 1)
- CALM3 (calmodulin 3)
- CALM2 (calmodulin 2)
- CALM1 (calmodulin 1)
- POMC (proopiomelanocortin)
